Organism: Mus musculus
Source: Alliance of Genome Resources curated wild-type expression
Aspect: anatomical structure

Genes expressed here (19):
- Sox18 (SRY (sex determining region Y)-box 18): (TS22, RNA in situ) PMID:17609113
- Elk3 (ETS transcription factor ELK3): (TS22, RNA in situ) PMID:17609113
- Heyl (hairy/enhancer-of-split related with YRPW motif-like): (TS22, RNA in situ) PMID:17609113
- Lpar4 (lysophosphatidic acid receptor 4): (TS26, RNA in situ) PMID:20713964
- Erg (ETS transcription factor): (TS22, RNA in situ) PMID:17609113
- Jag2 (jagged 2): (TS26, RNA in situ) PMID:14651921
- Vwf (Von Willebrand factor): (TS23, immunohistochemistry) PMID:10359181; (TS20, immunohistochemistry) PMID:10359181; 1 more
- Pecam1 (platelet/endothelial cell adhesion molecule 1): (TS22, immunohistochemistry) PMID:26450967; (TS26, immunohistochemistry) PMID:26450967
- Hif3a (hypoxia inducible factor 3, alpha subunit): (TS22, RNA in situ) PMID:17609113
- Sox17 (SRY (sex determining region Y)-box 17): (TS22, RNA in situ) PMID:17609113
- Ets1 (Ets proto-oncogene 1, transcription factor): (TS22, RNA in situ) PMID:17609113
- Jag1 (jagged 1): (TS26, RNA in situ) PMID:14651921
- Tbx2 (T-box 2): (TS20, RNA in situ) PMID:21867776; (TS22, RNA in situ) PMID:21867776; 2 more
- Extl3 (exostosin-like glycosyltransferase 3): (TS28, RNA in situ) PMID:14618397
- Cavin1 (caveolae associated 1): (TS22, RNA in situ) PMID:17609113
- Tox4 (TOX high mobility group box family member 4): (TS22, RNA in situ) PMID:17609113
- Crip2 (cysteine rich protein 2): (TS22, RNA in situ) PMID:17609113
- Islr (immunoglobulin superfamily containing leucine-rich repeat): (TS28, RNA in situ) PMID:31439548
- Epas1 (endothelial PAS domain protein 1): (TS22, RNA in situ) PMID:17609113

Structure: pancreas vasculature
Identifier: EMAPA:37037
Parent terms: part of pancreas
